Disease: AKT2-related familial partial lipodystrophy
Species: Homo sapiens
Database: GenCC gene-disease validity submissions
Identifier: MONDO:0019192

Genes (1):
- AKT2 (AKT serine/threonine kinase 2): supportive (autosomal dominant, Orphanet) PMID:16409151 PMID:21865368; strong (autosomal dominant, PanelApp Australia) PMID:21979934 PMID:27408773; limited (autosomal dominant, ClinGen) PMID:12843127 PMID:15166380
